# glucose-6-phosphate transport

Organism: Rattus norvegicus
Source: Gene Ontology annotations
Aspect: biological process
Evidence codes: IBA biological aspect of ancestor; IMP mutant phenotype; ISO sequence orthology

The directed movement of glucose-6-phosphate into, out of or within a cell, or between cells, by means of some agent such as a transporter or pore. Glucose-6-phosphate is a monophosphorylated derivative of glucose with the phosphate group attached to C-6.

Genes annotated directly (5):
- G6pc1 (glucose-6-phosphatase catalytic subunit 1): acts upstream of or within, ISO
- G6pc3 (glucose 6 phosphatase catalytic subunit 3): acts upstream of or within, ISO
- Slc37a1 (solute carrier family 37 member 1): involved in, ISO
- Slc37a2 (solute carrier family 37 member 2): involved in, IBA; ISO
- Slc37a4 (solute carrier family 37 member 4): involved in, IMP PMID:12062448; IBA; ISO

Shown not to apply (1):
- Slc37a3 (solute carrier family 37, member 3): involved in, ISO

Identifier: GO:0015760
Parent terms: is a hexose phosphate transport
